Organism: Mus musculus
Source: CellMarker 2.0
Tissue: Uterus
Condition: Carcinosarcoma

Marker genes (4):
- Cdh1 (cadherin 1): experiment (PMID 34172714)
- Krt7 (keratin 7): experiment (PMID 34172714)
- Cldn7 (claudin 7): experiment (PMID 34172714)
- Ersp1: experiment (PMID 34172714)

Cell type: Epithelial cell, Uterus, Carcinosarcoma
Cell Ontology: CL:0000066
Papers: Kras activation in endometrial organoids drives cellular transformation and epithelial-mesenchymal transition. Oncogenesis 2021 (PMID 34172714)
